Organism: Homo sapiens
Source: Harmonizome dataset DisGeNET Gene-Phenotype Associations
Set type: phenotype
Association: gene-phenotype associations curated from genetic association studies
Measurement: genetic association by data aggregation from genome-wide association and other genetic association studies

Genes (53):
- MAPK8 (mitogen-activated protein kinase 8)
- F2RL1 (F2R like trypsin receptor 1)
- COMT (catechol-O-methyltransferase)
- SOCS3 (suppressor of cytokine signaling 3)
- OPRK1 (opioid receptor kappa 1)
- CNR2 (cannabinoid receptor 2)
- MAP6 (microtubule associated protein 6)
- IL33 (interleukin 33)
- DDX53 (DEAD-box helicase 53)
- ANO1 (anoctamin 1)
- ADM (adrenomedullin)
- EDNRB (endothelin receptor type B)
- CXCR4 (C-X-C motif chemokine receptor 4)
- CYP3A5 (cytochrome P450 family 3 subfamily A member 5)
- CYP3A4 (cytochrome P450 family 3 subfamily A member 4)
- KCNK18 (potassium two pore domain channel subfamily K member 18)
- CALCA (calcitonin related polypeptide alpha)
- GCH1 (GTP cyclohydrolase 1)
- TMPRSS2 (transmembrane serine protease 2)
- HOXD13 (homeobox D13)
- CXCL12 (C-X-C motif chemokine ligand 12)
- ABCB1 (ATP binding cassette subfamily B member 1)
- POMC (proopiomelanocortin)
- GSDMD (gasdermin D)
- CCL2 (C-C motif chemokine ligand 2)
- CYP2D6 (cytochrome P450 family 2 subfamily D member 6 (gene/pseudogene))
- SRY (sex determining region Y)
- OPRM1 (opioid receptor mu 1)
- TMEM97 (transmembrane protein 97)
- SIGMAR1 (sigma receptor chaperone 1)
- TWIST1 (twist family bHLH transcription factor 1)
- SNAP25 (synaptosome associated protein 25)
- ASIC1 (acid sensing ion channel subunit 1)
- TNF (tumor necrosis factor)
- VDAC1 (voltage dependent anion channel 1)
- PTGS2 (prostaglandin-endoperoxide synthase 2)
- PDCD1 (programmed cell death 1)
- SYNPO (synaptopodin)
- DNMT3A (DNA methyltransferase 3 alpha)
- MMP9 (matrix metallopeptidase 9)
- FAAH (fatty acid amide hydrolase)
- EDN1 (endothelin 1)
- NGF (nerve growth factor)
- TRPV1 (transient receptor potential cation channel subfamily V member 1)
- MOS (MOS proto-oncogene, serine/threonine kinase)
- MGLL (monoglyceride lipase)
- CTNNB1 (catenin beta 1)
- EDNRA (endothelin receptor type A)
- WAS (WASP actin nucleation promoting factor)
- MT-CO2 (mitochondrially encoded cytochrome c oxidase II)
- IL2 (interleukin 2)
- TLR4 (toll like receptor 4)
- P2RY12 (purinergic receptor P2Y12)

Gene set: Cancer Pain
Link: https://www.disgenet.org/browser/0/1/0/C0596240
